Compound: WAY-626165
Species: Homo sapiens
Database: Probes & Drugs

Targets (4):
- NPC1 (NPC intracellular cholesterol transporter 1): biochemical pActivity 5.45
- RAB9A (RAB9A, member RAS oncogene family): biochemical pActivity 5.4
- RORC (RAR related orphan receptor C): biochemical pActivity 4.75
- SMN1 (survival of motor neuron 1, telomeric): biochemical pActivity 4.9
